# ARNT (aryl hydrocarbon receptor nuclear translocator)

Organism: Homo sapiens
Source: ChEA3 tissue library, adipose
Content: genes co-expressed with the factor in samples of this tissue

Co-expressed genes (300):
MARF1, NCOA1, BICRAL, TACC1, SH3D19, TFDP2, PTPN21, SASH1, SMARCA2, UBN2, NSD3, RCOR3, EPB41L2, KDM3A, SP1, C1orf21, TNRC6A, SIN3A, IL16, PPM1A, USP48, KMT5B, SMARCC2, PKP4, KDM3B,
NR2C2, ZFC3H1, CAST, MARCHF8, POGZ, N4BP2L2, CREBRF, RNF38, LATS1, KDM7A, PUM1, KANSL3, HLF, TSHZ2, PHF8, STARD9, ZNF532, ZNF621, ESYT2, ABCA8, TMTC1, MCC, WDFY2, ZNF662, CEP126,
MTSS1, GARNL3, WAC, MED13L, CELF2, ELF2, SNX1, CACHD1, EZH1, SRRM1, FAM13A, DENND11, RBBP6, ZNF704, ARHGAP21, PIAS1, PER3, SETD5, OGA, GPRASP1, EEF2K, YTHDC1, MAML2, PELI2, KANSL1L,
WNK1, CTNND1, PLD1, BOD1L1, SEC24B, DGKH, PPP1R12B, DDX17, ABCA9, TEAD1, AFDN, PCM1, PLEKHA5, KRIT1, GAB2, DNAAF9, SREK1, CYBRD1, KIF13A, NKTR, CCP110, MBTD1, TRMT10B, DUSP16, PLXDC2,
MFSD6, DMTF1, KLF3, PHF21A, ITSN2, ARID4A, UBR2, EFCAB14, BMPR2, KIAA1217, DOCK4, RPS6KA3, NCOA2, CFLAR, ZNF592, EBF1, CEP95, SENP7, MYO6, ZNF33A, ANGEL2, ABLIM1, FOXJ3, BAZ2A, NBPF10,
MPDZ, MLLT10, KLHL3, RABGAP1L, BRAF, BRWD3, FIGN, CSDE1, CILK1, AFF1, PRP4K, CCDC186, GPATCH8, NIPBL, ZNF280D, ZKSCAN8, ALPK1, MTMR3, CEP162, PLEKHH2, PARD3B, GAB1, ITSN1, APBB2, ATG2B,
SOX5, SIK2, FRYL, RSRC2, FGD5, ZBTB44, SPTLC2, ERICH1, CCDC191, NBPF19, DAAM2, GIT2, ZNF326, SECISBP2, MOB3B, MECOM, KLF8, U2SURP, LAMA3, BLTP1, MON2, DDR2, OGT, GOLGB1, SCAPER,
PHF3, SPAG9, DIAPH2, TUT4, SETD7, LRCH1, SESTD1, ZNF160, CTDSP2, PPP4R1L, CEP112, ARPIN, FRY, PHLDB2, AGO4, YPEL1, MYSM1, XRN1, MYO5C, PTPRM, MED12, UBR5, NCBP3, SMAD4, TCF4,
RNF144A, CDS2, ZFP14, GOLGA4, MAGI1, CALCOCO2, REV1, CREB5, JAK2, SMC6, MDM4, HIP1, THSD7B, EBF3, MAP2, KLHDC1, ZNF559, TRAK2, GATAD2B, PTPRB, AHCTF1, MRTFB, RSBN1, REPS2, ECHDC2,
CCDC14, ANKRD12, HECA, FRA10AC1, CDC42BPA, PREX2, CCNI, KHNYN, KCTD3, FYCO1, NR1D2, CD2AP, ARHGEF10, FGD4, EEIG2, EPAS1, ZC3H11A, SNRNP200, JAK1, MCOLN3, NTRK2, AKAP11, GABRE, ZNF292, PARP6,
GON4L, TCF7L2, DSC2, PKN2, ECPAS, TMOD2, USP4, GOLGA8N, SLK, KDM2A, WWP1, HIPK3, DOCK1, NPIPB4, CTPS2, WDR27, ORC2, ATF7IP, ARHGEF6, KMT2A, ZNF366, GATAD1, INSR, TBC1D15, AC013461.1,
ZNF7, ZNF318, AGO3, RBMS3, DOCK9, EIF4EBP2, KLHL36, SHE, GHR, CLASP2, RNPC3, SHROOM4, RAB11FIP1P1, NUP214, MTUS1, ZNF514, KAT6B, PCF11, CENPC, DCAF5, DDX46, WDR19, PTK2, HPS4, FBXO11
